Organism: Homo sapiens
Source: miEAA, miRTarBase mature

microRNAs (2):
- hsa-miR-92a-3p
- hsa-miR-484

microRNA set: ISM2
